SWI/SNF complex
Candida parapsilosis CDC317, Gene Ontology annotations

A SWI/SNF-type complex that contains 8 to 14 proteins, including both conserved (core) and nonconserved components; contains the ATPase product of the yeast SNF2 or mammalian SMARCA4/BAF190A/BRG1 gene, or an ortholog thereof.

Identifier: GO:0016514
Synonyms: SWI-SNF complex
Parent terms: is a SWI/SNF superfamily-type complex
Aspect: cellular component
Evidence codes: IEA electronic annotation

Genes annotated directly (1):
- CPAR2_700550 (uncharacterized protein): part of, IEA
